Organism: Homo sapiens
Source: Harmonizome dataset GeneRIF Biological Term Annotations
Set type: biological term
Association: gene-biological term associations from literature-supported statements describing functions of genes
Measurement: association by literature curation

Genes (131):
- ABCA3 (ATP binding cassette subfamily A member 3)
- ABCB1 (ATP binding cassette subfamily B member 1)
- ABCB7 (ATP binding cassette subfamily B member 7)
- ABCC1 (ATP binding cassette subfamily C member 1 (ABCC1 blood group))
- ABCC10 (ATP binding cassette subfamily C member 10)
- ABCG2 (ATP binding cassette subfamily G member 2 (JR blood group))
- AKR1C1 (aldo-keto reductase family 1 member C1)
- AKT1 (AKT serine/threonine kinase 1)
- ALK (ALK receptor tyrosine kinase)
- ANGPT1 (angiopoietin 1)
- ANGPT2 (angiopoietin 2)
- ANXA7 (annexin A7)
- APP (amyloid beta precursor protein)
- AR (androgen receptor)
- ASXL1 (ASXL transcriptional regulator 1)
- ATP7B (ATPase copper transporting beta)
- BCL2 (BCL2 apoptosis regulator)
- BECN1 (beclin 1)
- BIRC5 (baculoviral IAP repeat containing 5)
- CALR (calreticulin)
- CBL (Cbl proto-oncogene)
- CCL18 (C-C motif chemokine ligand 18)
- CCL5 (C-C motif chemokine ligand 5)
- CD14 (CD14 molecule)
- CD34 (CD34 molecule)
- CD3G (CD3 gamma subunit of T-cell receptor complex)
- CD52 (CD52 molecule)
- CD80 (CD80 molecule)
- CD8A (CD8 subunit alpha)
- CDKL5 (cyclin dependent kinase like 5)
- CHL1 (cell adhesion molecule L1 like)
- CRBN (cereblon)
- CRP (C-reactive protein)
- CRTC1 (CREB regulated transcription coactivator 1)
- CTLA4 (cytotoxic T-lymphocyte associated protein 4)
- CTSD (cathepsin D)
- CYP27B1 (cytochrome P450 family 27 subfamily B member 1)
- CYP3A5 (cytochrome P450 family 3 subfamily A member 5)
- DDB2 (damage specific DNA binding protein 2)
- DNM2 (dynamin 2)
- DRD2 (dopamine receptor D2)
- DUSP1 (dual specificity phosphatase 1)
- EDN1 (endothelin 1)
- EGFR (epidermal growth factor receptor)
- EHD4 (EH domain containing 4)
- ENG (endoglin)
- ERBB2 (erb-b2 receptor tyrosine kinase 2)
- FCER2 (Fc epsilon receptor II)
- FCGR2A (Fc gamma receptor IIa)
- FCGR3A (Fc gamma receptor IIIa)
- FGF23 (fibroblast growth factor 23)
- FLT3 (fms related receptor tyrosine kinase 3)
- FXN (frataxin)
- GDF5 (growth differentiation factor 5)
- GJA1 (gap junction protein alpha 1)
- GOLPH3 (golgi phosphoprotein 3)
- GPLD1 (glycosylphosphatidylinositol specific phospholipase D1)
- GRM3 (glutamate metabotropic receptor 3)
- HDAC1 (histone deacetylase 1)
- HLA-DQB1 (major histocompatibility complex, class II, DQ beta 1)
- HOPX (HOP homeobox)
- HSP90AA1 (heat shock protein 90 alpha family class A member 1)
- HTR3A (5-hydroxytryptamine receptor 3A)
- IL17A (interleukin 17A)
- IL33 (interleukin 33)
- IL6 (interleukin 6)
- ILDR1 (immunoglobulin like domain containing receptor 1)
- JAK2 (Janus kinase 2)
- JUP (junction plakoglobin)
- KCNH2 (potassium voltage-gated channel subfamily H member 2)
- KCNQ1 (potassium voltage-gated channel subfamily Q member 1)
- KDM1A (lysine demethylase 1A)
- KMT2A (lysine methyltransferase 2A)
- LDHA (lactate dehydrogenase A)
- MAP1LC3A (microtubule associated protein 1 light chain 3 alpha)
- MAP3K14 (mitogen-activated protein kinase kinase kinase 14)
- MEFV (MEFV innate immunity regulator, pyrin)
- MET (MET proto-oncogene, receptor tyrosine kinase)
- MGMT (O-6-methylguanine-DNA methyltransferase)
- MIF (macrophage migration inhibitory factor)
- MPL (MPL proto-oncogene, thrombopoietin receptor)
- MS4A1 (membrane spanning 4-domains A1)
- MUC1 (mucin 1, cell surface associated)
- MVP (major vault protein)
- NGF (nerve growth factor)
- NKIRAS2 (NFKB inhibitor interacting Ras like 2)
- NOD2 (nucleotide binding oligomerization domain containing 2)
- NOS2 (nitric oxide synthase 2)
- NOTCH1 (notch receptor 1)
- NPM1 (nucleophosmin 1)
- NPPB (natriuretic peptide B)
- NPR1 (natriuretic peptide receptor 1)
- NR3C1 (nuclear receptor subfamily 3 group C member 1)
- NTRK2 (neurotrophic receptor tyrosine kinase 2)
- PAK1 (p21 (RAC1) activated kinase 1)
- PDGFRA (platelet derived growth factor receptor alpha)
- PDGFRB (platelet derived growth factor receptor beta)
- PIK3CA (phosphatidylinositol-4,5-bisphosphate 3-kinase catalytic subunit alpha)
- PIKFYVE (phosphoinositide kinase, FYVE-type zinc finger containing)
- PLN (phospholamban)
- PMEPA1 (prostate transmembrane protein, androgen induced 1)
- POLG (DNA polymerase gamma, catalytic subunit)
- PPP2CA (protein phosphatase 2 catalytic subunit alpha)
- PRNP (prion protein (Kanno blood group))
- PROM1 (prominin 1)
- PTPN11 (protein tyrosine phosphatase non-receptor type 11)
- PURA (purine rich element binding protein A)
- RB1 (RB transcriptional corepressor 1)
- REG4 (regenerating family member 4)
- SBDS (SBDS ribosome maturation factor)
- SCN1A (sodium voltage-gated channel alpha subunit 1)
- SERPINF1 (serpin family F member 1)
- SF3B1 (splicing factor 3b subunit 1)
- SLC22A4 (solute carrier family 22 member 4)
- SLC22A5 (solute carrier family 22 member 5)
- SMO (smoothened, frizzled class receptor)
- STAT3 (signal transducer and activator of transcription 3)
- SYT1 (synaptotagmin 1)
- TAPBP (TAP binding protein)
- TET2 (tet methylcytosine dioxygenase 2)
- TGFB1 (transforming growth factor beta 1)
- TLR9 (toll like receptor 9)
- TMPRSS6 (transmembrane serine protease 6)
- TNF (tumor necrosis factor)
- TNFAIP3 (TNF alpha induced protein 3)
- TP53 (tumor protein p53)
- TRB (T cell receptor beta locus)
- TREM1 (triggering receptor expressed on myeloid cells 1)
- VCP (valosin containing protein)
- VHL (von Hippel-Lindau tumor suppressor)
- WT1 (WT1 transcription factor)

Set: refractory
